Organism: Homo sapiens
Source: DisGeNET, curated associations
Class: Disease or Syndrome

Associated genes (5):
- MC2R (melanocortin 2 receptor): score 0.70; CTD, GENOMICS_ENGLAND, ORPHANET, UNIPROT; 8 papers
- MRAP (melanocortin 2 receptor accessory protein): score 0.40; ORPHANET; 3 papers
- STAR (steroidogenic acute regulatory protein): score 0.30; ORPHANET; 1 papers
- TXNRD2 (thioredoxin reductase 2): score 0.30; ORPHANET; 1 papers
- NNT (nicotinamide nucleotide transhydrogenase): score 0.30; ORPHANET; 1 papers

Disease: Familial Glucocorticoid Deficiency Type 1
UMLS: C4049650
